Organism: Sus scrofa
Source: Gene Ontology annotations
Aspect: biological process
Evidence codes: IEA electronic annotation

Genes annotated directly (1):
- INPP5A (inositol polyphosphate-5-phosphatase A): involved in, IEA

GO term: negative regulation of phospholipase C-activating G protein-coupled receptor signaling pathway
Any process that stops, prevents or reduces the frequency, rate or extent of phospholipase C-activating G protein-coupled receptor signaling pathway.
Identifier: GO:1900737
Synonyms: down regulation of G protein signaling, coupled to IP3 second messenger (phospholipase C activating); down regulation of G protein signalling, coupled to IP3 second messenger (phospholipase C activating); down regulation of G-protein coupled receptor signaling pathway coupled to IP3 second messenger; down regulation of G-protein signaling, coupled to IP3 second messenger (phospholipase C activating); down regulation of G-protein signalling, coupled to IP3 second messenger (phospholipase C activating); down regulation of phospholipase C-activating G-protein coupled receptor signaling pathway
Parent terms: is a negative regulation of G protein-coupled receptor signaling pathway; is a regulation of phospholipase C-activating G protein-coupled receptor signaling pathway
Regulates: negatively regulates phospholipase C-activating G protein-coupled receptor signaling pathway
